GO term: positive regulation of complement activation
Species: Sus scrofa
Database: Gene Ontology annotations
Description: Any process that activates or increases the frequency, rate or extent of complement activation.
Identifier: GO:0045917
Synonyms: positive regulation of complement cascade; up regulation of complement activation; up-regulation of complement activation; upregulation of complement activation
Parent terms: is a positive regulation of immune effector process; is a positive regulation of humoral immune response; is a regulation of complement activation
Regulates: positively regulates complement activation
Child terms with annotated genes: positive regulation of activation of membrane attack complex (1); positive regulation of complement activation, alternative pathway (1); positive regulation of complement activation, classical pathway (1)
Aspect: biological process
Evidence codes: IEA electronic annotation

Genes annotated directly (1):
- PHB1 (prohibitin 1): involved in, IEA

Further genes annotated to more specific terms (3):
C3, CFP, TREM2
